Transcription factor: Tbx19 (T-box 19) (part 1 of 2)
Species: Mus musculus
Database: UniBind robust binding sites
Method: ChIP-seq peaks with a well-placed motif match, within 1000 bases of a transcription start site; from most of the collection's experiments

Genes with a site, most supported first (4380):
ENSMUSG00000085965, Gm37198, Tmem9, Suco, ENSMUSG00000110958, 1810007C17Rik, Pomt2, Sh3bgr, Gm15336, ENSMUSG00000110211, Gm13613, Kif12, Mrpl1, Lmbrd1, Rab23, Amer3, ENSMUSG00000045815, Gm33533, ENSMUSG00000102650, Poglut2, Bivm, 4930444A19Rik, Mob4, Resp18, Gm28942,
St8sia4, Gm15699, Clasp1, Cd55, ENSMUSG00000085526, Cdk18, Gm29629, Tmcc2, Ppp1r12b, Dhx9, Gm37706, Taf1a, Angel2, ENSMUSG00000102915, Stxbp5, Mtfr2, Arg1, ENSMUSG00000112758, Ddo, ENSMUSG00000090708, Ccdc162, Snx3, Ranbp2, Gm32255, Trappc10,
Wdr18, Gm15124, Gm15123, Timm13, Dapk3, Ntrn4it1, Gm48427, Xbp1, Ccm2, Gm24000, Eml6, Gm12179, Vdac1, Aldh3a2, Akap10, Trpv2, Spag9, Tob1, Kat7, Gm11520, Slc35b1, Gm29477, Spop, Rpl19, Rpl27,
Nbr1, Brca1, Hexim1, Prkar1a, Fdxr, Afmid, Tk1, Mafg, Pomc, Iah1, Adi1, ENSMUSG00000113933, Six6, Wdr89, AI463170, Fut8, Rbm25, Cipc, 4930559C10Rik, Vrk1, ENSMUSG00000113415, Tedc1, Zfp386, H3c6, ENSMUSG00000089211,
Rps18-ps4, Pde4d, Atxn7, Nisch, ENSMUSG00000115523, Prmt5, Gm49106, Gm49107, Rida, Pop1, Gm34093, Dscc1, Zfp572, Trappc9, Gspt1, Mir1945, Magef1, Eif4a2, ENSMUSG00000116570, ENSMUSG00000086324, Ccdc191, Qtrt2, Bbx, Alcam, Filip1l,
Gm49576, Hlcs, Prkn, Zfp948, Ift140, Cramp1, Ube2i, Ilrun, Pglyrp2, Gm49805, Cnpy3, Ppm1b, 1110020A21Rik, Osbpl1a, 4933424G05Rik, Fgf1, Gm19500, Slc14a2, Gm50419, Map3k11, Pcnx3, Tle4, Ptar1, Pgam1, Btrc,
ENSMUSG00000114673, Kcnip2, Slc68a1, Sh3pxd2a, 1700054A03Rik, Tmem250, Qsox2, Pkn3, Lrrc8a, ENSMUSG00000100747, Miga2, Abl1, Gm13427, LOC139307843, ENSMUSG00000088825, Dnajc10, Arhgap1, Zfp408, Ctdspl2, Itpripl1, Slc20a1, Gm56350, Kif16bos, Foxa2, Fkbp1a,
ENSMUSG00000087433, Ocstamp, Ddx27, ENSMUSG00000105205, Adrm1, Tpd52, Mynn, Gm43538, ENSMUSG00000105067, Gfm1, Gria2, Khdc4, Gm43714, 1500004A13Rik, Efna1, Gatad2b, Golph3l, Gm42671, Trmt13, Tmem67, Ankrd6, Tzmp1, Gne, Zcchc7, ENSMUSG00000110373,
Ttc39a, Ttc39aos1, Stil, Ccdc17, Akirin1, Sfpq, Sesn2, Pafah2, Zbtb40, Eif2b4, Snx17, C130083M11Rik, Stim2, Tmem33, Gm40314, 1700019F05Rik, ENSMUSG00000107061, Cdc7, Fam216a, Gpn3, Abhd11, Ywhag, Sun1, Aimp2, ENSMUSG00000079109,
Kpna7, 2210417A02Rik, Hsph1, Gm23641, Gpr85, ENSMUSG00000060411, Gm44219, Pde1c, Wnt5b, H2aj, ENSMUSG00000105415, Zfp524, Fiz1, Gm44973, Zfp954, Hif3a, Timm50, Supt5, Spint2, Zfp790, Tmem147, Tmem147os, Hamp2, Hamp, Josd2,
Herc2, Gm34121, Gm45213, Sec11a, Gm15412, Emsy, Btbd10, Sez6l2, Asphd1, Fbxl19, Irf7, Dhcr7, Ing1, Cldn23, Fbxo8, Cep44, Psd3, Uba52, Kxd1, Zfp882, Cib3, 4930513N10Rik, Cbfa2t3, Gm10612, Gm16237,
Gm10720, Gm10717, Pin1, Spc24, Ncam1, Cryab, Acat1, Csk, Snx1, Gm47803, Gm48038, Trak1, Gm35454, Sacm1l, 2010315B03Rik, Pls3, Pbdc1, Gm37329, Mrpl15, Lypla1, Gm37988, Tcea1, Atp6v1h, Rb1cc1, ENSMUSG00000090031,
St18, Pcmtd1, Mybl1, Vcpip1, Gm39590, Sgk3, Tcf24, ENSMUSG00000104025, Gm15818, Tram1, Trpa1, Rpl7, Tmem70, Efhc1, Sdhaf4, ENSMUSG00000102495, Fam135a, Gm37580, Col19a1, Phf3, Ptp4a1, ENSMUSG00000099796, Bag2, Zfp451, Dst,
Bend6, Arhgef4, Smim39, Fam168b, Plekhb2, Uggt1, Kansl3, Cnnm3, Cox5b, Inpp4a, ENSMUSG00000102231, Unc50, Coa5, Tsga10, Gm26805, Mrpl30, Mitd1, Eif5b, Txndc9, Rev1, Cnot11, Rnf149, Creg2, ENSMUSG00000097083, 1700066B17Rik,
Il1r1, Mrps9, ENSMUSG00000041878, Tgfbrap1, Uxs1, Tex30, Wdr75, Gm18303, Slc39a10, Gm8357, Gm28320, Nabp1, Gm29453, Gm31812, Gls, Ormdl1, Pms1, Gm28778, Asnsd1, Gm28551, Asdurf, Gtf3c3, Pgap1, Sf3b1, Coq10b,
ENSMUSG00000103030, Hspd1, Hspe1, Mars2, Kctd18, Sgo2a, Bzw1, Clk1, Ppil3, Nif3l1, Orc2, Gm15834, Ndufb3, Hycc2, Cflar, Stradb, Trak2, Tmem237, ENSMUSG00000097573, Bmpr2, Gm38125, Wdr12, Nbeal1, Cyp20a1, Abi2,
Raph1, Adam23, Fastkd2, Mdh1b, Creb1, Mettl21a, Gm28982, Plekhm3, Mreg, ENSMUSG00000093843, Xrcc5, Rpl37a, Arpc2, Aamp, Pnkd, Cnot9, Usp37, Ttll4, Cdk5r2, Cnppd1, Retreg2, Zfand2b, Abcb6, Dnajb2, Speg,
Obsl1, Farsb, Ap1s3, Mrpl44, Cul3, Dock10, ENSMUSG00000065055, Gm28884, Nucleolin, ENSMUSG00000073627, Ptma, Gm37152, Dis3l2, Gigyf2, Atg16l1, Hjurp, Agap1, ENSMUSG00000098368, Cops8, Ube2f, Ilkap, Ift54, Hdac4, Capn10, Pask,
Ppp1r7, Septin2, Hdlbp, Sept2, Stk25, Gm28536, Bok, Dtymk, Ing5, D2hgdh, Fam174a, Macir, Gm53038, Phlpp1, Gm20753, Vps4b, ENSMUSG00000101224, Tmem177, Dbi, 3110009E18Rik, ENSMUSG00000101386, Insig2, Gm37174, Ccdc93, Actr3,
Ccnt2, 2900009J06Rik, ENSMUSG00000099760, Ubxn4, Cd55b, Cd55os, Dyrk3, Gm38308, Ppp1r15b, Gm26616, Btg2, Adipor1, Rabif, Ube2t, Ipo9, Csrp1, Phlda3, Camsap2, Ddx59, 9230116N13Rik, Zfp281, Platr23, Zbtb41, Tpr, Odr4,
Ivns1abp, ENSMUSG00000100954, Swt1, Trmt1l, Arpc5, Rgl1, Smg7, ENSMUSG00000079138, Gm9530, Xpr1, Cep350, ENSMUSG00000102833, Tor1aip1, Tor1aip2, Axdnd1, Fam20b, Cop1, Mrps14, Mettl13, Kifap3, Ccdc181, Atp1b1, Gm32569, Tbx19, Tiprl,
Mpc2, Dcaf6, Pou2f1, Gm26665, Tmco1, Mgst3, Uap1, Gm37748, Usp21, Ufc1, Pfdn2, Nit1, F11r, Dcaf8, Fmn2, Sdccag8, Cep170, Adss2, Desi2, Hnrnpu, Smyd3, Sccpdh, Coq8a, Sde2, Tmem63a,
Nvl, Cnih4, Trp53bp2, ENSMUSG00000073482, Hhipl2, Dusp10, 1700056E22Rik, Rab3gap2, Bpnt1, Eprs1, ENSMUSG00000097261, Gm9722, Lyplal1, Flvcr1, ENSMUSG00000097845, Batf3, Atf3, D730003I15Rik, Pacc1, Ints7, Dtl, 1700034H15Rik, Syt14, A130010J15Rik, A330023F24Rik,
Gm16897, ENSMUSG00000099208, Rmnd1, Dcph1, Fbxo5, Pcmt1, Katna1, Ginm1, B430219N15Rik, Ppil4, ENSMUSG00000112146, Shprh, Fbxo30, ENSMUSG00000097007, Gm48697, Phactr2, Aig1, ENSMUSG00000019865, Vta1, Ifngr1, Bclaf1, ENSMUSG00000069713, Hbs1l, Gm29323, Mir7663,
Rps12, Gm23130, Stx7, Samd3, L3mbtl3, Echdc1, ENSMUSG00000110830, Gm48215, Trmt11, Hint3, Rnf217, Rwdd1, Gm48045, Tspyl4, Hdac2, Tube1, Fam229b, Gm48486, Slc60a2b, ENSMUSG00000097890, Rpf2, Cdk19, ENSMUSG00000038491, Cep57l1, Sesn1,
Armc2, 1700016J18Rik, Scml4, Mtres1, Cd24a, Gm47392, Hace1, Gm48131, Gopc, Gm47580, Tbc1d32, Serinc1, LOC100504180, Duxf3, P4ha1, Dnajb12, Anapc16, Ascc1, Spock2, Psap, Lrrc20, Ppa1, Mir7662, Supv3l1, 4930507D05Rik,
Ddx21, Gm47257, Ccar1, Dna2, Hnrnph3, Pbld2, Atoh7, Herc4, ENSMUSG00000045391, Ctnna3, Gm47897, Jmjd1c, Ado, Rhobtb1, A930033H14Rik, Cdk1, Mrln, ENSMUSG00000037747, Cisd1, Ipmk, ENSMUSG00000112108, Zwint, Specc1l, Snrpd3, Gucd1,
Lrrc75b, Smarcb1, Prmt2, Dip2a, Pcnt, Lss, Pofut2, Gm10941, Slx9, Pttg1ip, Sumo3, Cfap410, Pfkl, Gatd3a, Pdxk, Shc2, Gm47163, Cdc34, Bsg, Gm25794, Polrmt, Med16, ENSMUSG00000095023, Gm26602, Polr2e,
Gpx4, Stk11, Atp5f1d, Cirbp, Gamt, Dazap1, Mbd3, Uqcr11, ENSMUSG00000089228, Abhd17a, Gm29093, Adat3, Scamp4, Csnk1g2, Mknk2, Mob3a, Izumo4, Dot1l, Sf3a2, Plekhj1, Oaz1, Sppl2b, Lsm7, Sgta, Thop1,
Map2k2, Pias4, Eef2, Apba3, Mrpl54, Cactin, Hmg20b, Fzr1, Gna11, Zfp873, AU041133, ENSMUSG00000112110, Gm4924, Uqcc6, Tdg, Txnrd1, Gm38560, Chst11, Nopchap1, Polr3b, ENSMUSG00000097309, Cry1, Pwp1, Rtcb, Hsp90b1,
Ttc41, ENSMUSG00000092686, Mybpc1, Arl1, Gm4925, Utp20, Ikbip, Apaf1, Slc25a3, Tmpo, Gm47084, Lta4h, Hal, Amdhd1, Ccdc38, Nr2c1, Ndufa12, Tmcc3, Ube2n, Nudt4, Gm47669, Cep290, Tmtc3, Tmtc2, Gm15663,
Ppp1r12a, Syt1, Zdhhc17, Nap1l1, Atxn7l3b, ENSMUSG00000097185, Tbc1d15, Tmem19, Best3, Yeats4, Gm48772, Gm9002, Gm32235, Slc35e3, Nup107, Saxo6, Cand1, Gm48435, Tbk1, Xpot, Kics2, Rxylt1, Mirlet7i, ENSMUSG00000112237, Mon2,
Slc16a7, Gm47862, Marchf9, Cdk4, Ddit3, ENSMUSG00000092384, LOC139637967, Shmt2, Nab2, ENSMUSG00000040195, Prim1, Ptges3, Atp5f1b, ENSMUSG00000111947, Gls2, Gm52965, Coq10a, Slc39a5, Myl6b, Zc3h10, Pa2g4, Dnajc14, ENSMUSG00000087111, Drg1, Morc2a,
Tug1, Slc35e4, Zmat5, Uqcr10, Nefh, Ewsr1, Rhbdd3, Kremen1, Mrps24, Urgcp, Ube2d-ps, Ykt6, Nudcd3, A730071L15Rik, Ddx56, Tmed4, Ogdh, Snora9, Snhg15, Tbrg4, Fignl1, Sec61g, Ppp3r1, Pno1, Dnaaf10,
C1d, Rab1a, Slc1a4, Sertad2, Peli1, ENSMUSG00000084259, Ugp2, Wdpcp, Mdh1, Tmem17, Zrsr1, Cct4, ENSMUSG00000085665, Usp34, Ahsa2, 1700030C12Rik, Gm47279, Fancl, Prorsd1, ENSMUSG00000085165, Fem1al, Sptbn1, Cimip6, ENSMUSG00000085772, Snrnp25,
Mpg, Nprl3, Fbxw11, Npm1, ENSMUSG00000073052, Spdl1, Nudcd2, Hmmr, Ublcp1, Lsm11, Med7, Mgat1, Rnf130, Hnrnph1, Zfp879, Zfp2, Zfp354b, Trappc2b, Ppp2ca, ENSMUSG00000093006, Gm11186, Hspa4, Kif3a, A430108G06Rik, Slc22a5,
Rapgef6, Cdc42se2, Lyrm7, Hint1, Tnip1, Cnot8, Zfp692, Zfp672, ENSMUSG00000087347, Sh3bp5l, Lypd9, Cfap144, Rnf187, Iba57, Guk1, 2310033P09Rik, ENSMUSG00000072898, Arf1, Snap47, Jmjd4, Nt5m, Gid4, Atpaf2, Alkbh5, Mief2,
Mir5100, Shmt1, Dhrs7b, Tmem11, Natd1, Usp22, Mapk7, B9d1, ENSMUSG00000060808, Ulk2, Pigl, Ubb, ENSMUSG00000087120, Snord49b, Snord49a, 2410006H16Rik, Zfp287, Tvp23b, ENSMUSG00000086490, Map2k4, Stx8, Cfap52, Ndel1, Ctc1, Tmem107,
Snord118, Gm12306, Per1, Cntrob, Trappc1, Rnf227, Kdm6bos, Fxr2, Gm12309, Mpdu1, Mir1934, Senp3, Tnfsf13os, Polr2a, Plscr3, Eif5a, Gabarap, Slc16a11, Slc16a13, Bacc1, Pelp1, Arrb2, Med11, Mink1, Slc25a11,
Rnf167, Pfn1, Rabep1, Mybbp1a, Ube2g1, Tax1bp3, Emc6, Or3a1, Mnt, Srr, Smg6, Rpa1, Smyd4, Inpp5k, Ywhae, Dbil5, Gemin4, Nxn, Ssh2, Taok1, Phf12, Dhrs13, Dhrs13os, Fam222b, Tlcd1,
Mir7653, Bltp2, Spag5, Pigs, Sarm1, Tmem97, Nlk, Lyrm9, Nf1, Atad5, Cct6b, Zfp830, Ap2b1, Taf15, Tada2a, Aatf, Dhrs11, 4930502E09Rik, Ppm1d, Bcas3os2, Ints2, Tubd1, Rps6kb1, Cltc, Gdpd1,
Gm11479, Trim37, Gm11491, ENSMUSG00000095969, ENSMUSG00000099291, ENSMUSG00000104856, Supt4a, Dynll2, Srsf1, Gm11508, Akap1, Scpep1, Coil, Trim25, Dgke, Utp18, Mbtd1, Nme1, Nme1-nme2, ENSMUSG00000089404, Samd14, Phb1, Zfp652, Zfp652os, Atp5mc1,
Cbx1, ENSMUSG00000081249, Cdk5rap3, D030028A08Rik, Scrn2, Mrpl10, Lrrc46, Tbkbp1, Kpnb1, Mrpl45, Socs7, Cisd3, Med1, Pgap3, Zpbp2, Lrrc3c, Thra, Nr1d1, Msl1, Wipf2, Gjd3, Krt39, Eif1, Klhl10, Nt5c3b,
Klhl11, Odad4, Cnp, Kat2a, Mlx, Retreg3, Tubg1, Tubg2, Ezh1, Aarsd1, Rundc1, Gm27029, Ptges3l, Rdm1, ENSMUSG00000065767, Tmem101, Lsm12, Atxn7l3, Gpatch8, Ccdc43, Kif18b, Map3k14, ENSMUSG00000078635, Gm11642, Mapt,
Kansl1, Tlk2, Ddx42, Ccdc47, Ftsj3, Psmc5, Polg2, 1810010H24Rik, Cacng4, ENSMUSG00000087184, Prkca, Cep112, Amz2, Arsg, ENSMUSG00000086733, Abca8b, Mtnap1, Vcf1, Nat9, Slc38a12, Armc7, Jpt1, Nup85, Slc25a19, Grb2,
Tsen54, Recql5, Sap30bp, H3f3b, Unk, Wbp2, Trim65, Prpsap1, Jmjd6, Mettl23, Mfsd11, Srsf2, Sec14l1, Tnrc6c, Birc5, Cyth1, Usp36, Cant1, Mir1932, Bahcc1, Hgs, Arl16, Mrpl12, Slc25a10, ENSMUSG00000086929,
P4hb, Arhgdia, ENSMUSG00000102881, Alyref, Anapc11, Pcyt2, Sirt7, Mir6936, Dus1l, Fasn, Narf, Wdr45b, Rab40b, Qtgal, Rab10, Asxl2, 1110002L01Rik, Pfn4, Fam228b, Ldah, ENSMUSG00000112694, Hs1bp3, Rhob, Laptm4a, Wdr35,
Rdh14, Smc6, Gen1, Platr19, Trib2, ENSMUSG00000097580, E2f6, Slc66a3, Odc1, Cpsf3, ENSMUSG00000062352, Rrm2, Id2, Cmpk2, Trappc12, Sh3yl1, Acp1, Gm6993, Dld, Cbll1, Hbp1, Nampt, Sypl1, 4933406C10Rik, ENSMUSG00000089043,
Crppa, ENSMUSG00000091007, Gm34809, Gm18939, Immp2l, Dnajb9, Mir5627, Gm34304, G2e3, Strn3, Dtd2, ENSMUSG00000064663, 1700031P21Rik, ENSMUSG00000064489, Gm35818, Sptssa, Eapp, ENSMUSG00000096349, Mettl28, Srp54a, Mipol1, Prps1l3, Pnn, Gm527, Prpf39,
Fancm, Gm47870, Rps29, ENSMUSG00000099021, ENSMUSG00000105788, ENSMUSG00000106279, Klhdc1, Nemf, Arf6, ENSMUSG00000052673, 5830428M24Rik, Vcpkmt, Tmx1, Actr10, Psma3, Arid4a, 3110056K07Rik, Daam1, Gpr135, Pcnx4, 2210039B01Rik, Gm8075, Snapc1, Esr2, Mthfd1,
Gm47525, Max, ENSMUSG00000093114, ENSMUSG00000112150, Gphn, Gm48226, Pals1, Atp6v1d, Eif2s1, Vti1b, Rad51b, Susd6, Gm47941, Slc8a3, Ttc9, Dnal1, Ptgr2, Rnf113a2, Ylpm1, Mlh3, Zc2hc1c, Ttll5, Erg28, Irf2bpl, Snw1,
Adck1, Gm5655, Nrxn3, Gm47415, Zc3h14, Efcab11, Tdp1, Rps6ka5, Ccdc88c, Ppp4r3a, D130020L05Rik, Btbd7, Papola, Gm16087, Gm16084, Cyp46a1, Wars1, Wdr25, Mir3071, Mir136, B830012L14Rik, Mir494, Mir679, Mir1193, Gm9661,
Gm47187, Dync1h1, Gm35558, Hsp90aa1, Wdr20, Mok, 4921507G05Rik, Ankrd9, Cdc42bpb, Eif5, ENSMUSG00000113088, Atp5mj, Tmem179, Siva1, ENSMUSG00000103898, ENSMUSG00000097476, Ighv1-67, Dync2i1, Esyt2, Ncapg2, D430020J02Rik, Cdca7l, Gdi2, Tasor2, Gtpbp4,
Lyst, Ggps1, Arid4b, Psma2, Mrpl32, Pou6f2, Zscan12, Zfp322a, H4c8, Gm11335, H3c8, H4c1, Gmnn, BC005537, Acot13, Tdp2, Mrs2, Nrsn1, Sox4, Uqcrfs1, Dusp22, Wrnip1, Bphl, Psmg4, Prpf4b,
ENSMUSG00000113170, Cdyl, Riok1, Cage1, Dsp, Bloc1s5, Gm47400, Slc35b3, ENSMUSG00000096932, Tmem14c, Tmem170b, Tbc1d7, Sirt5, Nol7, Gm33195, Gmpr, Nhlrc1, Zfp169, ENSMUSG00000053181, Bicd2, Fbxw17, Gm32834, Cks2, Gm33424, Thoc3,
Faf2, Mxd3, Ddx41, ENSMUSG00000114633, Tmed9, Caml, B230219D22Rik, Txndc15, Pcbd2, Pitx1, Smad5, ENSMUSG00000098614, ENSMUSG00000098732, Hnrnpa0, Hnrnpk, Rmi1, ENSMUSG00000114208, Gm34354, Isca1, ENSMUSG00000089875, Gm47603, Fancc, ENSMUSG00000102282, Gm30709, Ercc6l2,
Prxl2c, Cdk20, ENSMUSG00000113696, ENSMUSG00000110393, Zfp369, Uqcrb, Ramacl, Zfp712, ENSMUSG00000114516, Fastkd3, Mtrr, Tent4a, Srd5a1, Nsun2, Ndufs6, Mrpl36, Lpcat1, Trip13, Brd9, Sdha, Ccdc127, ENSMUSG00000086743, Gm19095, ENSMUSG00000081816, Rfesd,
Arsk, Skic3, Arrdc3, ENSMUSG00000089827, Rasa1, Atg10, Msh3, Dhfr, Fam151b, Zfyve16, Tent2, Ap3b1, Gm9776, Tbca, Enc1, ENSMUSG00000114348, Btf3, Gm9828, Gm37425, Gm48050, Fcho2, Tnpo1, Ocln, Ccnb1, Slc30a5,
Pik3r1, Srek1, Trappc13, Trim23, Shld3, Adamts6, Gm15286, Gm15322, Ankrd55, Ccno, Mocs2, Pelo, Gm10734, Paip1, Tmem267, 3110070M22Rik, Flnb, Abhd6, Rpp14, Pdhb, Cfap20dc, 4930455B14Rik, Cep15, Gm49355, Nr1d2,
Saysd1, Dnajc9, Sec24c, Pofut4, Dusp29, Vdac2, E330034G19Rik, Anxa11, Dennd6a, Arf4, ENSMUSG00000090861, Dcp1a, Nek4, Uqcc5, Dph3, Oxnad1, Ncoa4, Ercc6, Wapl, ENSMUSG00000115007, Ccser2, Ghitm, Ero1a, Gnpnat1, Gm49123,
Cnih1, Gm48933, Wdhd1, Socs4, Gm49150, Parp2, Rpph1, Pip4p1, Dad1, Abhd4, Oxa1l, Haus4, Acin1, 1700123O20Rik, Ppp1r3e, ENSMUSG00000093452, Dcaf11, ENSMUSG00000053588, Rnf31, Psme2, Sdr39u1, Cpap, Pspc1, Eef1akmt1, 1700039M10Rik,
Sap18, Mir3077, Ska3, Mrpl57, Nup58, Mtmr6, Sacs, Spryd7, Trim13, Dleu2, ENSMUSG00000097997, ENSMUSG00000098626, Wdfy2, Mir8098, Fzd3, Trim35, 1700001G11Rik, Dpysl2, Gm5464, Nefl, Chmp7, Ppp3cc, Slc39a14, Reep4, Xpo7,
Rcbtb2, Sucla2, Tpt1, Gm4285, Enox1, Akap11, Naa16, Gm36946, ENSMUSG00000115505, Klf5, Commd6, Uchl3, Mycbp2, Ndfip2, ENSMUSG00000092664, Gpr180, Uggt2, Gm16835, Hs6st3, Rap2a, Dock9, Ubac2, ENSMUSG00000102112, Tm9sf2, ENSMUSG00000085615,
Pcca, Lifr, Cplane1, Brix1, Rad1, Tars1, ENSMUSG00000115441, Drosha, 6030458C11Rik, ENSMUSG00000095678, Retreg1, Mir7212, Marchf11, Otulin, Otulinl, Trio, Ctnnd2, Dap, Ropn1l, Gm49208, Cct5, Atpsckmt, Mtdh, ENSMUSG00000115040, Cox6c,
Fbxo43, Ankrd46, Pabpc1, Ywhaz, Gm34529, Ncald, Azin1, Gm49077, Atp6v1c1, Slc25a32, Dcaf13, Eif3e, Eny2, Nudcd1, Ebag9, Utp23, Rad21, Mtbp, Mrpl13, Tmem65, Trib1, Cyrib, Asap1, Zfat, ENSMUSG00000093387,
Chrac1, Ptk2, Gm49066, ENSMUSG00000099958, Them6, Zfp41, ENSMUSG00000099034, Top1mt, Rhpn1, Zc3h3, Eef1d, Tigd5, Zfp623, Ccdc166, Mir1942, ENSMUSG00000088128, Grina, Exosc4, Gpaa1, Mroh1, Hsf1, Bop1, Adck5, Cpsf1, Vps28,
Tonsl, Slc33a2, Zfp251, Commd5, Gm35933, Rbfox2, Polr2f, 1700088E04Rik, Pla2g6, Ddx17, Cby1, Fam227a, Cbx7, Rpl3, ENSMUSG00000105167, Mgat3, Sgsm3, Mrtfa, 4930483J18Rik, Rbx1, Rangap1, Tef, Xrcc6, Desi1, Smdt1,
Ndufa6, Arfgap3, Ttll1, Mcat, Tspo, Ttll12, Nup50, Siral2, Cdpf1, Ttc38, ENSMUSG00000116171, Zbed4, Pim3, Plxnb2, Sbf1, Gxylt1, Rpap3, Tmem106c, Pfkm, Senp1, ENSMUSG00000097150, Asb8, Tuba1b, ENSMUSG00000116223, Mcrs1,
1700120C14Rik, Prpf40b, Tmbim6, Cox14, Atf1, Letmd1, ENSMUSG00000097827, Tfcp2, 1110013H19Rik, Dazap2, ENSMUSG00000097093, Acvr1b, Eif4b, Zfp740, Rarg, Pcbp2, Tarbp2, Atp5mc2, Mir688, Cbx5, Hnrnpa1, ENSMUSG00000005983, Ift38, ENSMUSG00000103481, Pam16,
Dnaja3, Alg1, Mettl22, Hapstr1, Nubp1, Litaf, Txndc11, Rsl1d1, 2610020C07Rik, ENSMUSG00000115936, Ercc4, Mrtfb, Parn, Bfar, Pphln1-ps1, A930007A09Rik, Mpv17l, Pdxdc1, Cep20, Abcc1, Clxn, Prkdc, Mcm4, Yars2, Ppm1f,
Rimbp3, Snap29, Pi4ka, Crkl, Thap7, Gm49785, Klhl22, AA914427, Ranbp1, Trmt2a, Dgcr8, Gnb1l, Rtl10, Hira, Mrpl40, Map6d1, ENSMUSG00000116913, Eif2b5, Ap2m1, Abcf3, Gm15760, Psmd2, Polr2h, Vps8, 2510009E07Rik,
Map3k13, 1300002E11Rik, Dgkg, Fetub, Snord2, Trp63, AU015336, ENSMUSG00000089705, Fgf12, Opa1, Lsg1, Acap2, Bdh1, Gm15743, Pigx, Cep19, Ubxn7, Dynlt2b, Fyttd1, Rubcn, Lrch3, Snx4, Zfp148, Itgb5, Ccdc14,
Pdia5, Slc49a4, Hspbap1, ENSMUSG00000116728, Kpna1, Wdr5b, Stxbp5l, Ndufb4, Cox17, ENSMUSG00000095464, Popdc2, Adprh, ENSMUSG00000097576, Poglut1, Tmem39a, B4galt4, Gramd1c, Naa50, Atp6v1a, Cfap44, Atg3, Slc35a5, Abhd10, ENSMUSG00000064932, Cd47,
ENSMUSG00000022639, Cblb, Tfg, Or5h22, Chmp2b, Mrpl39, Atp5pf, ENSMUSG00000098604, Hemk2, Rwdd2b, Krtap13-24, Mis18a, Eva1c, Synj1, Paxbp1, 4931406G06Rik, Ifnar1, Son, Gart, Atp5po, ENSMUSG00000087190, Mrps6, Slc5a3, Gm49711, Smim11,
1700029J03Rik, Setd4, Morc3, ENSMUSG00000116927, Pigp, Ttc3, Vps26c, ENSMUSG00000116822, 1600002D24Rik, Psmg1, Hmgn1, Get1, Lca5l, Prdm15, Serac1, Gtf2h5, Dynlt1b, Sft2d1, 4930506C21Rik, Gm49987, Pde10a, A230009B12Rik, Pacrg, Mrpl18, Tcp1,
Acat2, Sod2, Fam120b, Riok2, Gm53028, Zfp213, Hcfc1r1, Thoc6, Pkmyt1, Flywch1, Gm16275, Flywch2, Srrm2, ENSMUSG00000117488, Atp6v0c, Tbc1d24, Ccnf, Abca3, Abca17, Rnps1, D330041H03Rik, Pgp, Mlst8, Pkd1, Tsc2,
Nthl1, Zfp598, Ndufb10, Hagh, Fahd1, Telo2, Tsr3, Gnptg, Chtf18, Rpusd1, Ciao3, Haghl, Ccdc78, Kifc5b, Phf1, Ggnbp1, Uqcc2, Lemd2, Nudt3, Gm49741, Rps10, ENSMUSG00000087387, Gm49804, Snrpc, Bltp3a,
Anks1, Def6, Rpl10a, Gm49889, Srpk1, Pxt1, Stk38, ENSMUSG00000117050, Rnf8, ENSMUSG00000098374, ENSMUSG00000117376, Cmtr1, Ccdc167, ENSMUSG00000117434, ENSMUSG00000086534, Zfand3, Gm50019, Btbd9, Gm50240, Glo1, Abcg1, Gm15318, Wdr4, Gm50103, Ndufv3,
U2af1, Hsf2bp, Rrp1b, Brd4, Gm26549, Akap8, Hnrnpm, Cd320, Kifc1, ENSMUSG00000092512, AA388235, Slc39a7, Rxrb, Gm20427, Brd2, H2-DMa, Tap1, Psmb9, Atf6b, Tnxb, Nelfe, Skic2, Zbtb12, Neu1, Lsm2,
ENSMUSG00000073415, Csnk2b, Gpank1, Bag6, Prrc2a, Gm17705, Atp6v1g2, Nfkbil1, Ddx39b, Gm22589, Cchcr1, Tcf19, Vars2, Ddr1, ENSMUSG00000086867, Tubb5, 2310061I04Rik, Gm16279, Mrps18b, Ppp1r10, Abcf1, Trim39, Rnf39, Ppp1r11, Zfp57,
Or2h15, ENSMUSG00000118642, Cenpq, Mmut, Enpp4, Supt3, Cdc5l, B230354K17Rik, Mrpl14, Tmem63b, Mrps18a, Polh, Xpo5, Abcc10, Zfp318, Cul7, Mea1, Klhdc3, Ppp2r5d, Rpl7l1, Ubr2, Nfya, Oard1, Tbc1d5, Rab5a,
Sgo1, Pot1b, Zfp119a, Yju2, Gm16712, Sh3gl1, Mydgf, Safb2, Safb, Ranbp3, Dus3l, Gtf2f1, ENSMUSG00000109739, Fbxl17, Ralbp1, ENSMUSG00000117335, Ddx11, Zbtb14, Tgif1, Myl12a, Gm49909, Smchd1, Wdr43, ENSMUSG00000117637, Ehd3,
Dpy30, Spast, Birc6, Fam98a, Strn, Heatr5b, Gpatch11, Cebpzos, Cdc42ep3, Gm17315, Srsf7, Ttc39d, Gm50087, Slc8a1, ENSMUSG00000117509, Cox7a2l, Prkce, Pigf, Cript, Msh2, Ppp1r21, Mettl4, 2700099C18Rik, Map3k8, 4833419F23Rik,
Gm50096, ENSMUSG00000063087, Kif5b, ENSMUSG00000117519, Rab18, Wac, ENSMUSG00000117505, Ccny, Thoc1, Rock1, Esco1, Mib1, Rbbp8, Gm50069, Gm49970, ENSMUSG00000117536, Taf4b, Asxl3, Ino80c, Slc39a6, Elp2, Celf4, Gm24246, Pik3c3, Rit2,
Syt4, Wdr33, Iws1, Map3k2, Stard4, Apc, Gm10548, Pkd2l2, Fam13b, Hspa9, Sil1, Gm50149, Paip2, Gm50163, Ube2d2a, ENSMUSG00000118358, Cystm1, Pfdn1, Ankhd1, Slc35a4, Apbb3, Tmco6, Zmat2, Taf7, Pcdhgc3,
Pcdhgc4, Hdac3, Rell2, Rnf14, Spry4, ENSMUSG00000118257, Yipf5, Gpr151, Dcp2, Fem1c, Hsd17b4, Ftmt, Srfbp1, Cep120, Phax, Aldh7a1, Gm50289, Marchf3, 2210409D07Rik, Slc12a2, Dctn4, Synpo, Tcof1, Hmgxb3, Arhgef37,
Csnk1a1, Pcyox1l, Grpel2, 1500015A07Rik, Fbxo38, Spink10, Napg, Txnl1, St8sia3, Fech, B430212C06Rik, Seh1l, Gm26910, Cep192, 4930549G23Rik, Poli, Mbd2, Mex3c, Smad4, Mbd1, Acaa2, ENSMUSG00000088689, Gm23119, BC031181, Gm50313
